# Oligodendrocyte, Entorhinal cortex

Organism: Homo sapiens
Source: CellMarker 2.0
Tissue: Entorhinal cortex
Condition: normal

Marker genes (1):
- MBP (myelin basic protein): experiment (PMID 33432193)

Cell Ontology: CL:0000128
Papers: Molecular characterization of selectively vulnerable neurons in Alzheimer's disease. Nature neuroscience 2021 (PMID 33432193)
